# TG(20:0/18:2(9Z,12Z)/20:2n6)

Organism: Homo sapiens
Source: Harmonizome dataset HMDB Metabolites of Enzymes
Set type: metabolite
Association: protein-metabolite associations by manual literature curation
Measurement: association by literature curation

Genes (34):
APOA1, APOA4, APOA5, APOB, APOC3, APOE, CD36, CEL, CES1, CETP, CPT1A, CPT1B, CPT2, DGAT1, DGAT2, LIPA, LIPC, LIPE, LIPF, LIPG, LPL, MGLL, MOGAT1, MOGAT2, MOGAT3,
MTTP, P4HB, PLB1, PNLIP, PNLIPRP1, PNLIPRP2, PNPLA3, PNPLA4, SLC27A1

Link: http://www.hmdb.ca/metabolites/HMDB45880
